# CBS

Organism: Homo sapiens
Source: miEAA, miRTarBase mature

microRNAs (92):
- hsa-miR-106b-3p
- hsa-miR-1202
- hsa-miR-1227-3p
- hsa-miR-1271-3p
- hsa-miR-129-5p
- hsa-miR-1343-3p
- hsa-miR-1343-5p
- hsa-miR-149-3p
- hsa-miR-149-5p
- hsa-miR-16-2-3p
- hsa-miR-193b-3p
- hsa-miR-195-3p
- hsa-miR-214-5p
- hsa-miR-3127-3p
- hsa-miR-3145-5p
- hsa-miR-3150a-3p
- hsa-miR-3175
- hsa-miR-3190-5p
- hsa-miR-323b-3p
- hsa-miR-324-5p
- hsa-miR-3672
- hsa-miR-3689d
- hsa-miR-377-5p
- hsa-miR-3926
- hsa-miR-3972
- hsa-miR-4267
- hsa-miR-4421
- hsa-miR-4453
- hsa-miR-4537
- hsa-miR-4538
- hsa-miR-455-3p
- hsa-miR-4667-5p
- hsa-miR-4700-5p
- hsa-miR-4713-5p
- hsa-miR-4722-5p
- hsa-miR-4728-5p
- hsa-miR-4755-3p
- hsa-miR-4768-3p
- hsa-miR-483-5p
- hsa-miR-5006-5p
- hsa-miR-508-5p
- hsa-miR-5093
- hsa-miR-5186
- hsa-miR-548s
- hsa-miR-550a-3-5p
- hsa-miR-550a-5p
- hsa-miR-550b-2-5p
- hsa-miR-5699-3p
- hsa-miR-580-5p
- hsa-miR-6086
- hsa-miR-6134
- hsa-miR-615-3p
- hsa-miR-629-3p
- hsa-miR-6499-3p
- hsa-miR-6512-3p
- hsa-miR-6514-3p
- hsa-miR-6516-5p
- hsa-miR-652-3p
- hsa-miR-665
- hsa-miR-6720-5p
- hsa-miR-6732-3p
- hsa-miR-6736-3p
- hsa-miR-6742-3p
- hsa-miR-6756-3p
- hsa-miR-6763-5p
- hsa-miR-6783-3p
- hsa-miR-6783-5p
- hsa-miR-6785-5p
- hsa-miR-6811-3p
- hsa-miR-6825-5p
- hsa-miR-6832-3p
- hsa-miR-6840-3p
- hsa-miR-6849-3p
- hsa-miR-6851-5p
- hsa-miR-6852-5p
- hsa-miR-6864-3p
- hsa-miR-6867-3p
- hsa-miR-6880-5p
- hsa-miR-6883-5p
- hsa-miR-7-5p
- hsa-miR-7106-5p
- hsa-miR-765
- hsa-miR-766-3p
- hsa-miR-766-5p
- hsa-miR-7847-3p
- hsa-miR-7854-3p
- hsa-miR-7977
- hsa-miR-8055
- hsa-miR-8089
- hsa-miR-92a-3p
- hsa-miR-939-3p
- hsa-miR-939-5p
